Organism: Homo sapiens
Source: Enrichr library Rummagene signatures
Set type: gene sets mined from supplementary tables of open-access papers
Resource: https://rummagene.com/

Labelled down (27):
STAM, MAF, LTB, WDR74, HSPH1, TIGIT, DUSP16, HSPE1, LGALS3, HSPA1A, RGS10, CCL20, CD55, RORA, ATP1B3, KLRB1, VIM, RNF19A, DUSP2, CTLA4, RGS1, FOS, IKZF3, CACYBP, DUSP4,
PDCD1, RGS2

Gene list: PMC9589005-mmc2.xlsx-DP DN 3-Unnamed 0
Study: PMC9589005
